# Human enterovirus C117 VP3

Organism: Homo sapiens
Source: Enrichr library Virus-Host PPI P-HIPSTer 2020
Set type: human proteins that interact, or are predicted to interact, with a virus or viral protein
Resource: http://phipster.org/

Genes (35):
A2M, ATP1B1, BRCA1, C4BPB, CD55, CD8A, CFH, CFHR1, CFHR2, CFHR3, CFHR4, CFHR5, CSMD1, CSMD2, CSNK2A1, EP300, FBLN7, FN1, GRB2, ICAM1, NPM1, SELP, SFN, SRC, STAT1,
STAT3, SUMO2, SVEP1, VCAM1, YWHAB, YWHAE, YWHAG, YWHAH, YWHAQ, YWHAZ
